# actin-myosin filament sliding

Organism: Gallus gallus
Source: Gene Ontology annotations
Aspect: biological process
Evidence codes: IBA biological aspect of ancestor; IEA electronic annotation

The sliding movement of actin thin filaments and myosin thick filaments past each other.

Genes annotated directly (1):
- ACTC1 (actin alpha cardiac muscle 1): involved in, IBA; IEA

Further genes annotated to more specific terms (2):
MYH7, TNNT2

Identifier: GO:0033275
Parent terms: is a actin-mediated cell contraction
Child terms with annotated genes: muscle filament sliding (2)
